# positive regulation of tendon cell differentiation

Organism: Sus scrofa
Source: Gene Ontology annotations
Aspect: biological process
Evidence codes: IEA electronic annotation

Any process that activates or increases the frequency, rate or extent of tendon cell differentiation.

Genes annotated directly (1):
- GDF7 (growth differentiation factor 7): involved in, IEA

Identifier: GO:2001051
Synonyms: positive regulation of muscle attachment cell differentiation
Parent terms: is a positive regulation of cell differentiation; is a regulation of tendon cell differentiation
Regulates: positively regulates tendon cell differentiation
